# CAP Gly-rich domain

Organism: Homo sapiens
Source: Harmonizome dataset InterPro Predicted Protein Domain Annotations
Set type: protein domain
Association: protein-protein domain associations by sequence similarity to domain signatures
Measurement: association by computational motif search

Genes (10):
- CEP350 (centrosomal protein 350)
- CLIP4 (CAP-Gly domain containing linker protein family member 4)
- TBCE (tubulin folding cofactor E)
- KIF13B (kinesin family member 13B)
- TBCB (tubulin folding cofactor B)
- CYLD (CYLD lysine 63 deubiquitinase)
- CLIP2 (CAP-Gly domain containing linker protein 2)
- DCTN1 (dynactin subunit 1)
- CLIP1 (CAP-Gly domain containing linker protein 1)
- CLIP3 (CAP-Gly domain containing linker protein 3)

Link: https://www.ebi.ac.uk/interpro/entry/IPR000938
